Organism: Homo sapiens
Source: DSigDB
Evidence: PubChem bioassay activity

Targets (4):
- PIM1 (Pim-1 proto-oncogene, serine/threonine kinase)
- PRKCD (protein kinase C delta): 3.6 uM
- PRKCQ (protein kinase C theta): 2.5 uM
- SLK (STE20 like kinase)

Compound: Ruboxistaurin
